# UCGUUCC

Organism: Mus musculus
Source: miEAA, miRBase Seed family mature

microRNAs (1):
- mmu-miR-7058-3p
